# arrhythmogenic right ventricular dysplasia 13

Organism: Mus musculus
Source: Alliance of Genome Resources disease annotations
Evidence codes: IEA electronic annotation

An arrhythmogenic right ventricular dysplasia that has material basis in heterozygous mutation in the CTNNA3 gene on chromosome 10q21.

Associated genes (1):
- Ctnna3 (catenin alpha 3): implicated via orthology, IEA based on CTNNA3 (Hsa)

Identifier: DOID:0110084
Synonyms: arrhythmogenic right ventricular cardiomyopathy 13; ARVC13; ARVD13; familial arrhythmogenic right ventricular dysplasia 13
Parent terms: is a arrhythmogenic right ventricular cardiomyopathy; is a autosomal dominant disease
